Organism: Homo sapiens
Source: Enrichr library PFOCR Pathways 2023
Set type: genes read from a pathway figure of a published paper
Resource: https://pfocr.wikipathways.org/

Genes (14):
- FAS (Fas cell surface death receptor)
- TSC1 (TSC complex subunit 1)
- ELL (elongation factor for RNA polymerase II)
- INS (insulin)
- MTOR (mechanistic target of rapamycin kinase)
- RICTOR (RPTOR independent companion of MTOR complex 2)
- BRAF (B-Raf proto-oncogene, serine/threonine kinase)
- G6PC1 (glucose-6-phosphatase catalytic subunit 1)
- TSC2 (TSC complex subunit 2)
- MAFK (MAF bZIP transcription factor K)
- PDK1 (pyruvate dehydrogenase kinase 1)
- INS2
- RHEB (Ras homolog, mTORC1 binding)
- GRB2 (growth factor receptor bound protein 2)

Gene list: PMC3623872 F5
Study: PMC3623872
